Organism: Homo sapiens
Source: Harmonizome dataset Pathway Commons Protein-Protein Interactions
Set type: interacting protein
Association: protein-protein associations from low-throughput or high-throughput protein-protein interaction data
Measurement: association by data aggregation

Genes (40):
PHB1, TIMM8A, LMAN1, RER1, SURF4, E2F1, PRKCSH, EMC1, VAPA, TMEM38B, RABGAP1, ENDOD1, SEC63, ERLEC1, ZNF24, VTI1A, MYC, GLG1, SPAG5, PCBD1, CIC, GLUD1, SPCS2, BCAP31, NGLY1,
PIP4K2A, TIMM8B, RHOC, SPCS3, TIMM13, UBC, HACD3, UGGT1, SEL1L, TAF1, ATL3, PGRMC1, FLOT1, MAX, PHB2

Gene list: SEC62
SEC62 homolog (S. cerevisiae). The Sec61 complex is the central component of the protein translocation apparatus of the endoplasmic reticulum (ER) membrane. The protein encoded by this gene and SEC63 protein are found to be associated with ribosome-free SEC61 complex. It is speculated that Sec61-Sec62-Sec63 may perform post-translational protein translocation into the ER. The Sec61-Sec62-Sec63 complex might also perform the backward transport of ER proteins that are subject to the ubiquitin-proteasome-dependent degradation pathway. The encoded protein is an integral membrane protein located in the rough ER. [provided by RefSeq, Jul 2008] (NCBI Entrez Gene Database, 7095)
Link: http://www.ncbi.nlm.nih.gov/gene/7095
